regulation of cell cycle switching, mitotic to meiotic cell cycle
Candida parapsilosis CDC317, Gene Ontology annotations

Any process that modulates the frequency, rate, or extent of mitotic to meiotic cell cycle switching, the process in which a cell switches cell cycle mode from mitotic to meiotic division.

Identifier: GO:0110044
Parent terms: is a regulation of mitotic cell cycle; is a regulation of cell cycle process; is a regulation of meiotic cell cycle
Regulates: regulates cell cycle switching, mitotic to meiotic cell cycle
Child terms with annotated genes: negative regulation of cell cycle switching, mitotic to meiotic cell cycle (4)
Aspect: biological process
Evidence codes: IEA electronic annotation

Genes annotated directly (1):
- CDC28 (cyclin-dependent serine/threonine-protein kinase): acts upstream of or within, IEA

Further genes annotated to more specific terms (3):
CLN3, SHA3, TOR1
